PD169575
Homo sapiens, Probes & Drugs

Targets (4):
- JAK1 (Janus kinase 1): biochemical pActivity 6.49
- JAK3 (Janus kinase 3): covalent; biochemical pActivity 7.19
- TYK2 (tyrosine kinase 2): biochemical pActivity 5.64
- JAK2 (Janus kinase 2): biochemical pActivity 6.23
